# cenph

Organism: Homo sapiens
Source: Harmonizome dataset GeneRIF Biological Term Annotations
Set type: biological term
Association: gene-biological term associations from literature-supported statements describing functions of genes
Measurement: association by literature curation

centromere protein H. Centromere and kinetochore proteins play a critical role in centromere structure, kinetochore formation, and sister chromatid separation. The protein encoded by this gene colocalizes with inner kinetochore plate proteins CENP-A and CENP-C in both interphase and metaphase. It localizes outside of centromeric heterochromatin, where CENP-B is localized, and inside the kinetochore corona, where CENP-E is localized during prometaphase. It is thought that this protein can bind to itself, as well as to CENP-A, CENP-B or CENP-C. Multimers of the protein localize constitutively to the inner kinetochore plate and play an important role in the organization and function of the active centromere-kinetochore complex. [provided by RefSeq, Jul 2008] (NCBI Entrez Gene Database, 64946)

Genes (5):
- MKI67 (marker of proliferation Ki-67)
- SP1 (Sp1 transcription factor)
- SP3 (Sp3 transcription factor)
- CENPC (centromere protein C)
- CENPH (centromere protein H)
